# positive regulation of store-operated calcium channel activity

Organism: Mus musculus
Source: miEAA, miRPathDB GO Biological process mature

microRNAs (3):
- mmu-miR-1194
- mmu-miR-151-5p
- mmu-miR-1912-3p
